Organism: Rattus norvegicus
Source: Alliance of Genome Resources disease annotations
Evidence codes: IEA electronic annotation

Associated genes (6):
- Fgf2 (fibroblast growth factor 2): marker via orthology, IEA based on FGF2 (Hsa)
- Gdnf (glial cell derived neurotrophic factor): marker via orthology, IEA based on GDNF (Hsa)
- Gfra1 (GDNF family receptor alpha 1): marker via orthology, IEA based on GFRA1 (Hsa)
- Eln (elastin): implicated via orthology, IEA based on ELN (Hsa)
- Vegfa (vascular endothelial growth factor A): marker via orthology, IEA based on VEGFA (Hsa)
- Cx3cl1 (C-X3-C motif chemokine ligand 1): marker via orthology, IEA based on CX3CL1 (Hsa)

Disease: polyarteritis nodosa
A vasculitis that is characterized by necrotizing inflammation of medium or small arteries.
Identifier: DOID:9810
Synonyms: essential polyarteritis; necrotizing arteritis; periarteritis nodosa
Parent terms: is a Arteritis; is a Systemic Vasculitis; is a vascular skin disease
